TBC1D14
Homo sapiens, Enrichr library BioPlex 2017

Set type: proteins that physically interact with the named protein or belong to its complex
Resource: http://bioplex.hms.harvard.edu/

Genes (18):
- GRK2 (G protein-coupled receptor kinase 2)
- HEPHL1 (hephaestin like 1)
- LRRC15 (leucine rich repeat containing 15)
- SELENBP1 (selenium binding protein 1)
- TCHH (trichohyalin)
- TRAPPC1 (trafficking protein particle complex subunit 1)
- TRAPPC10 (trafficking protein particle complex subunit 10)
- TRAPPC11 (trafficking protein particle complex subunit 11)
- TRAPPC12 (trafficking protein particle complex subunit 12)
- TRAPPC13 (trafficking protein particle complex subunit 13)
- TRAPPC2 (trafficking protein particle complex subunit 2)
- TRAPPC2L (trafficking protein particle complex subunit 2L)
- TRAPPC3 (trafficking protein particle complex subunit 3)
- TRAPPC4 (trafficking protein particle complex subunit 4)
- TRAPPC5 (trafficking protein particle complex subunit 5)
- TRAPPC6B (trafficking protein particle complex subunit 6B)
- TRAPPC8 (trafficking protein particle complex subunit 8)
- TRAPPC9 (trafficking protein particle complex subunit 9)
